Disease: Streptococcus pneumonia
Species: Rattus norvegicus
Database: Rat Genome Database disease ontology annotations
Description: A bacterial pneumonia has material basis in Streptococcus pneumoniae.
Identifier: DOID:0040084
Parent terms: is a bacterial pneumonia; is a Streptococcal Infections
Evidence codes: ISO sequence orthology

Genes annotated directly (16):
- Atm (ATM serine/threonine kinase): exacerbates, ISO PMID:27421701
- Ido1 (indoleamine 2,3-dioxygenase 1): ISO PMID:20385761
- Ifng (interferon gamma): ISO PMID:21887255
- Il6 (interleukin 6): ISO PMID:21887255
- Marco (macrophage receptor with collagenous structure): exacerbates, ISO PMID:15263032
- Clec4m (C-type lectin domain family 4 member M): severity, ISO PMID:16134084
- Pik3cd (phosphatidylinositol-4,5-bisphosphate 3-kinase, catalytic subunit delta): treatment, ISO PMID:30093657
- Btk (Bruton tyrosine kinase): ISO PMID:30873567
- Itgb2 (integrin subunit beta 2): susceptibility, ISO PMID:11390487
- Pik3cg (phosphatidylinositol-4,5-bisphosphate 3-kinase, catalytic subunit gamma): severity, ISO PMID:17322108
- Ripk3 (receptor-interacting serine-threonine kinase 3): exacerbates, ISO PMID:33625952
- Tnf (tumor necrosis factor): ISO PMID:21887255
- Lamp1 (lysosome associated membrane protein 1): ISO PMID:21887255
- Irak3 (interleukin-1 receptor-associated kinase 3): severity, ISO PMID:22492852
- Ncr1 (natural cytotoxicity triggering receptor 1): severity, ISO PMID:21887255
- Pdcd1 (programmed cell death 1): treatment, ISO PMID:25624454
